Gene set: Epimerase deficiency
Species: Homo sapiens
Database: Enrichr library Rare Diseases GeneRIF ARCHS4 Predictions
Set type: genes associated with a disease
Resource: https://www.ncbi.nlm.nih.gov/gene/about-generif

Genes (200):
ACP2 SQSTM1 HGD APOH FGB HPN HEXB ACSM5 APOC1 C5 ACY1 ALDH4A1 SDSL RGN PROC GLYAT UGT2B10 VTN UGT2B4 C2 ITIH1 FMO3 F7 C1S MAT1A
ASL CFHR2 ITIH4 C11orf24 SLC25A1 ALB CFH SLC38A3 ADH1C PLGLB2 TMEM176A HAO2 CTSL FTCD HM13 GYS2 APOC2 F12 SLC10A1 FGL1 NR1I2 PLG NPC2 APCS HSD17B6
ACOT12 F9 POR F2 C3P1 SURF4 ASGR2 CTSA SPR RP4-608O15.3 HNF4A SAA4 SERPINA10 RBP4 C4A HAO1 MBL2 PXDC1 PCK2 AGXT2 ACOX2 SERPINA4 A1CF TAT SLCO1B1
ECHS1 SERPINA1 OAF APOC4-APOC2 ACSM2B HRG NAGLU HSD3B7 INHBC SLC25A10 EIF6 CYP2C9 CFHR3 ANG CYP4A11 HABP2 DDT CFHR5 CBR1 GBA1 RHOC CYP27A1 PC HPX ABCD1
SERPINA5 CFB CD63 GC PEPD C3 ADI1 HPD ORM2 TMPRSS6 SLC35B2 PON1 HP C8B ABCC6 GPT GJB1 ENTPD5 TSPAN4 F11 SIL1 HEXA SHMT1 KNG1 EPHX1
AKR1C4 SERPINC1 C8A SLC22A1 FGA HMGCS2 ITIH3 FMO5 SEC16B REEP6 MTND4P20 EHHADH SERPINF2 BHMT2 C9 P4HB TST GSTO1 SLC22A7 CPB2 FGG ARG1 MST1 CYP2D6 CYP2A6
FUCA2 SLC2A2 ANGPTL3 OSGIN1 AOX1 CYP2E1 AFM CYP2C8 A1BG CFI OTC TF RNH1 LGALS3BP DPYS ADH6 YIF1A SDS GPX4 ORM1 UGT2B7 TDO2 UGT1A4 PPIF ADH4
SLC39A14 HPR ADH1A SERPIND1 ACSM2A CYP4A22 PRODH2 AMBP AGXT PPIB ABCG8 C6 ALAS1 C4BPA ADRM1 DCXR BCAP31 RNF128 GRN F13B CYP8B1 BAAT APOC3 ABCB4 APOA5
